Apoptosis
Homo sapiens, miEAA, miRPathDB WikiPathways mature

microRNAs (109):
- hsa-miR-200b-3p
- hsa-miR-302a-5p
- hsa-miR-185-5p
- hsa-miR-361-3p
- hsa-miR-1284
- hsa-miR-5000-5p
- hsa-miR-223-3p
- hsa-miR-200c-3p
- hsa-miR-98-5p
- hsa-miR-3940-3p
- hsa-miR-5579-5p
- hsa-miR-5682
- hsa-miR-93-5p
- hsa-miR-4791
- hsa-miR-26b-5p
- hsa-miR-105-5p
- hsa-miR-17-5p
- hsa-miR-2861
- hsa-miR-365a-3p
- hsa-miR-203a-3p
- hsa-miR-193a-3p
- hsa-miR-23a-3p
- hsa-miR-8084
- hsa-miR-448
- hsa-miR-33b-5p
- hsa-miR-5587-3p
- hsa-miR-29b-3p
- hsa-miR-106b-5p
- hsa-miR-320c
- hsa-let-7a-5p
- hsa-miR-150-3p
- hsa-miR-1228-5p
- hsa-miR-3162-3p
- hsa-miR-641
- hsa-miR-184
- hsa-miR-378a-3p
- hsa-miR-26a-5p
- hsa-miR-125b-1-3p
- hsa-miR-548at-5p
- hsa-miR-146a-5p
- hsa-miR-6824-3p
- hsa-miR-15a-5p
- hsa-miR-339-3p
- hsa-miR-19a-3p
- hsa-miR-4531
- hsa-miR-3201
- hsa-miR-429
- hsa-miR-34a-3p
- hsa-miR-29c-3p
- hsa-miR-208a-3p
- hsa-miR-126-3p
- hsa-miR-6755-5p
- hsa-miR-1225-3p
- hsa-miR-224-5p
- hsa-miR-622
- hsa-miR-494-3p
- hsa-miR-708-5p
- hsa-miR-3606-5p
- hsa-miR-3943
- hsa-miR-451a
- hsa-miR-323a-3p
- hsa-miR-96-5p
- hsa-let-7f-2-3p
- hsa-miR-34b-5p
- hsa-miR-92a-1-5p
- hsa-miR-630
- hsa-miR-5583-3p
- hsa-miR-138-5p
- hsa-miR-148a-3p
- hsa-miR-196b-5p
- hsa-miR-21-5p
- hsa-miR-34a-5p
- hsa-miR-145-5p
- hsa-miR-502-5p
- hsa-miR-499a-5p
- hsa-miR-550a-3p
- hsa-miR-542-3p
- hsa-miR-133a-3p
- hsa-miR-125b-5p
- hsa-miR-6764-3p
- hsa-miR-4697-3p
- hsa-miR-3929
- hsa-miR-106a-5p
- hsa-miR-20a-5p
- hsa-miR-24-3p
- hsa-miR-1294
- hsa-miR-376c-3p
- hsa-miR-488-5p
- hsa-miR-4711-3p
- hsa-let-7g-5p
- hsa-miR-125a-5p
- hsa-miR-7-5p
- hsa-miR-139-5p
- hsa-miR-1272
- hsa-miR-133b
- hsa-miR-214-3p
- hsa-miR-4703-3p
- hsa-miR-892b
- hsa-miR-3617-5p
- hsa-miR-208b-3p
- hsa-miR-7855-5p
- hsa-miR-6763-3p
- hsa-miR-206
- hsa-miR-221-3p
- hsa-miR-143-3p
- hsa-miR-135a-5p
- hsa-miR-29a-3p
- hsa-miR-492
- hsa-miR-3191-5p
